Disease: KBG syndrome
Species: Danio rerio
Database: Alliance of Genome Resources disease annotations
Description: A syndrome that is characterized by short stature, moderate to severe degrees of mental retardation, developmental abnormalities of the limbs, bones of the spine (vertebrae), extremities, and/or underdevelopment of the bones of the skeleton.
Identifier: DOID:14780
Synonyms: KBGS; Short stature, characteristic facies, macrodontia, mental retardation, and skeletal anomalies
Parent terms: is a spinal disease; is a bone development disease; is a intellectual disability; is a syndrome; is a Facies; is a Multiple Abnormalities; is a Tooth Abnormalities
Evidence codes: IEA electronic annotation

Associated genes (1):
- ankrd11 (ankyrin repeat domain 11): implicated via orthology, IEA based on ANKRD11 (Hsa), Ankrd11 (Mmu)
